HOXD12 (homeobox D12)
Homo sapiens, ChEA3 tissue library, brain

Content: genes co-expressed with the factor in samples of this tissue

Co-expressed genes (300):
TRBV8-2 RP3-407E4.2 RP11-360O19.1 XXBAC-BPG170G13.31 RP11-645C24.6 PRELID2P1 RP11-370I10.4 CTD-3093M3.1 HOXD11 RP13-379L11.3 WARS2P1 CTD-2287O16.3 RP11-670E13.3 RP11-66B24.3 GCNT1P4 IGHV3-19 IGHV1-69 HIGD1AP4 RP11-470B22.1 RPS2P25 ZBED1P1 OR2V1 RP11-1113L8.2 TRGV6 RP11-395E19.4
SDR42E1P4 MRPS36P5 RP11-571I18.2 RP11-57A19.6 MTND6P14 GS1-54N10.1 IGHV2OR16-5 TUBB4BP1 CTD-2579N5.4 DDX43P3 AC003958.1 KRT41P GPM6BP1 GPM6BP2 HSPE1P24 RP4-785J1.1 LOC401913 RP11-408E5.4 MTND4P8 UGT2A3P7 DUX4L47 RP11-447E20.1 TBC1D3P7 RP5-1193P9.4 RP11-586D5.3
IGHV1OR15-1 RP11-294C11.4 TRBV12-3 MTCYBP27 ISCA1P4 PSMA6P3 RP11-61D1.2 RP11-357E16.1 RP11-340M11.1 RPEP6 RARRES2P8 RP11-247C2.1 IGKV1OR2-108 NAMPTP3 AC024361.1 RP11-344N17.15 RP11-796L2.1 RPS26P24 OPN1MW RP11-706C16.13 AFM HLA-DRB2 IGHJ2 SNRPGP7 AC009518.3
RP11-413E6.2 IGHV3-72 AC010184.1 IGLVI-63 IGKV3-7 RP11-265D20.1 RP11-857B24.3 AC005034.2 RP11-752P2.1 KRTAP9-12P AC138472.4 IGHV1OR15-3 SLC9B1P1 MTCO2P24 NTF6B CTD-2547E10.5 AC073135.7 SEPTIN14P13 SEPTIN14P3 SEPT14P9 RP11-655G22.2 DEFB107B RP11-170L3.5 AC097499.2 RP11-1137G4.5
RP11-111E14.2 RP3-354N19.1 OR51A9P RP11-893G17.4 IGKV6D-41 CTD-2278B20.1 RP11-265G8.3 LCE1D KRTAP1-4 LILRP1 IGHJ1 AC004129.7 AC008746.10 RP5-998G20.1 RP11-291C6.1 OR4Q2 RP11-80N2.2 NTF6A RP11-81H14.4 UGT1A2P IGHV4-55 AP003385.2 IGLV3-16 BOLA3P2 RPL35AP4
IGHV3-53 CYP2C60P RP11-2G1.3 SPRR2B UNC93B7 CTC-233O10.1 RP11-431K24.2 DEFB107A IGKV1-37 UGT1A13P RP11-507A3.1 IGLJ3 RP11-723C11.2 IGHV1OR15-2 RP11-775E10.1 AC114812.5 BORCS8P1 IGHV3OR16-9 GS1-309P15.3 MRPS35P2 RP11-510P12.1 RP11-344A7.1 AC005008.3 AC126407.1 AC136616.2
RP1-127L4.10 CTD-2509G16.3 IGHV3-71 RP11-164O23.5 AF228730.5 DEFB105A SPRR2A RP4-810F7.1 POM121L12 DEFB106A RP11-767C6.1 TRBV6-9 ZNF970P RP11-638D14.1 TRAV20 SYF2P1 RP11-450H5.4 HMHB1 GTF2IP22 IGLV2-18 CU104787.1 NANOGP3 DNAJB3P RP11-433B3.1 LCE3A
RP4-630C24.1 LARP1BP2 USP9YP19 IGLV3-22 TRBV14 AC140725.8 RP11-379I19.2 RP11-472E5.3 CYCSP20 RP11-432M8.15 RP11-213L8.1 TRAPPC2P8 TREML5P GRPEL2P3 AC004866.1 ABC8-43014700C16.1 RP1-292L20.2 OR5B15P RP11-1J4.1 RP11-192B18.1 IGLV2-5 RP11-697E23.1 RP11-464I4.1 RP11-344N17.6 TRAV40
RPL23AP76 H3P26 RP11-1112G13.3 TRGVA OPN1MW2 RP5-824H1.1 KRTAP4-2 RP6-29D12.2 CTD-2008O4.1 AL031601.4 DEFB103A AC026185.1 IGHV3-62 RP11-467L19.6 CARD17P RP11-407N17.2 RP11-42I10.3 SOD1P1 RP11-144A16.4 IGHV3OR16-16 RP4-655L22.5 PRYP1 RP11-421B23.2 OR4K12P OFD1P16Y
RP11-275O4.4 TRAPPC2P5 RP11-132M7.2 RP11-810P12.6 RP11-114H7.3 RP11-5P18.11 IGHV7-56 IGHJ3 RP11-568A7.1 AC131056.6 RP4-581O6.1 BUB1P1 CSF2RBP1 OR4K4P GS1-345D13.1 RP11-226F19.1 LL22NC03-23C6.15 CTB-83J4.3 RP1-229K20.9 ACTG1P13 AE000659.41 CHCHD2P3 KIR2DS3 TAF9P1 TAF9P2
RP11-232A1.2 RP11-266I3.7 TRAJ42 RP11-647P12.2 OR7E130P IGLVIV-64 IGHV3-22 RP11-427G18.1 IGHV1-12 RP11-101E5.2 IGLC5 RP11-109F19.1 RP1-172I22.1 RP4-668E10.2 RP5-901A4.5 CDRT15P5 RP11-366N18.2 EIF4EBP2P1 FAM166AP10 LCN1P2 RP11-474O21.2 SEPTIN14P24 AC005042.3 RP11-294C11.5 AP000350.8
GS1-69O6.1 IGHVII-78-1 RP11-278I4.1 CH17-212P11.8 RP11-813B8.2 RP11-815I9.3 GU182357.6 IGHV3-6 IGHV1-68 TRAJ35 IGKV1D-35 RP11-402P6.6 PRR20FP AC006989.2 AC068831.12 GS1-541M1.2 HMGN1P9 AP000351.4 RP11-344N17.2 KRTAP9-11P LLNLF-136C3.1 TOMM22P3 AC053503.2 SMCO4P1 POLR2LP1
